Organism: Homo sapiens
Source: Enrichr library Rare Diseases GeneRIF ARCHS4 Predictions
Set type: genes associated with a disease
Resource: https://www.ncbi.nlm.nih.gov/gene/about-generif

Genes (200):
SRC, CD83, CXCL2, SOD2, RNF19B, SPHK1, KMO, DRAM1, RGL1, SGPP2, NPC2, TRAF1, IFIT2, CSF3, SLC15A3, METRNL, GPR137B, FUCA1, TRIP10, CYP27B1, LILRB2, BATF2, AC013444.1, CXCL8, FCAMR,
CXCL1, MMP19, FLVCR2, ACOX3, IL15RA, G0S2, ATF3, ETV3, GADD45B, MX2, DNAJB6, SOCS1, APOL2, CCL2, CDKN1A, RASL11A, PML, SLC43A2, INSIG1, IL15, SQOR, CCR5, IL7, IL6, C1QA,
C1QC, DUSP2, SLAMF7, DUSP5, NFKB2, NEURL3, LAP3, NFKB1, ICAM1, ARHGAP31, HELZ2, IL27, ZC3H12A, GPR132, SIGLEC1, STAB1, BCL3, IL19, MOB3C, USP18, PFKFB3, CEBPB, TMEM51, CD274, LILRB1,
RND1, AMPD3, OASL, NECTIN2, IER3, MAP3K8, SMIM3, FNIP2, TNFRSF1B, SLC25A28, MMP9, TMEM150B, SERPINB2, COXFA4L3, EPOP, PILRA, TNF, ADGRE2, B4GALT5, CLCF1, ADRA2B, CCL3L3, SLC2A6, BOLA2B, XXBAC-BPG116M5.17,
CTSZ, GRAMD1A, PTX3, P2RX7, CASP5, IL10, TNFAIP2, SPSB1, PSTPIP2, SEMA6B, IL10RA, CYP26B1, CXCL3, RIGI, GPR42, GPR31, TNFAIP6, BATF, GCH1, LILRB5, CCRL2, HERC6, IDO1, BCL2A1, FTL,
SLAMF1, CCL3, TSLP, HCAR2, LACTB, PLAUR, RSAD2, CRLF2, TXN, CXCL11, WI2-1896O14.1, CCL3L1, TNFSF9, CD40, CD80, IFI35, ACOD1, ISG15, LGMN, IFIT3, PTGS2, TNIP3, HAS1, ADORA2A, TSPAN33,
IFIH1, LILRB4, DHX58, RAB7B, SOCS3, PTGIR, P2RX4, EHD1, IL1B, TNFAIP8, ETV3L, IL1A, TNIP1, FFAR3, USP12, WTAP, RP11-12A2.1, IL1RN, EMILIN2, RELB, HAPLN3, NIPAL4, STX11, ABTB2, PDGFB,
CD163, MSC, CHST7, GBP1, CFAP99, ADM, P2RY6, GPR84, NR4A3, GADD45G, ISG20, PTPN1, TICAM1, NFKBIE, IFNB1, CD68, RNASE1, SNAI1, ADPRH, NINJ1, PIM3, IRAK2, FOLR2, TMEM106A, CMPK2

Gene list: Ogilvie syndrome
